Organism: Mus musculus
Source: UniBind robust binding sites (part 2 of 3)
Method: ChIP-seq peaks with a well-placed motif match, within 1000 bases of a transcription start site; from most of the collection's experiments

Genes with a site, most supported first, continued:
Nmrk2, Matk, Cactin, Hmg20b, Nfic, Sirt6, Zfp873, Nfyb, ENSMUSG00000112084, Aldh1l2, Washc4, ENSMUSG00000111487, Tcp11l2, Rfx4, Rtcb, Fbxo7, ENSMUSG00000097692, Gm15990, ENSMUSG00000054027, 1700113H08Rik, Pah, Gm30073, Washc3, Gnptab, ENSMUSG00000112428,
ENSMUSG00000111919, Arl1, Nr1h4, Gm47591, Gm17745, Lta4h, Gm18391, Ndufa12, Gm48658, Plxnc1, Gm48880, Cradd, Mir3058, ENSMUSG00000089618, Eea1, 4930525C09Rik, Gm10754, Gm34921, Gm47220, Gm47222, Gm48379, Ppfia2, Gm38117, ENSMUSG00000093762, Gm36283,
Gm47477, ENSMUSG00000088553, Bbs10, Phlda1, Gm28592, Gm30262, Glipr1, Gm48047, Zfc3h1, Lgr5, Rab3ip, ENSMUSG00000112627, Nup107, Rap1b, ENSMUSG00000104443, Dyrk2, Gm34045, 1700025F24Rik, Gm16321, Helb, Irak3, 4921513I03Rik, Gm48202, ENSMUSG00000093030, Gm18730,
ENSMUSG00000112539, Tbk1, Gm48877, Sros1, Usp15, ENSMUSG00000099088, Cyp27b1, B4galnt1, Ddit3, ENSMUSG00000092384, LOC139637967, Arhgap9, Gli1, Stat6, Tac2, Naca, Mip, Timeless, Apon, Apof, Stat2, Pan2, Gm26347, Myl6, Esyt1,
Gm29585, Pa2g4, Mir6917, Erbb3, Gm47540, Suox, Ormdl2, Sarnp, Or6c38, Or6c6, Or6c69b, ENSMUSG00000087111, ENSMUSG00000081208, Sfi1, Gm12735, Rnf185, 8430429K09Rik, Sec14l4, Tbc1d10a, Osm, Xbp1, Ccdc117, Aebp1, Gck, Gm11967,
Ykt6, Gm11401, Ccdc201, Gm11986, ENSMUSG00000083553, Tns3, Upp1, Egfr, ENSMUSG00000085091, ENSMUSG00000087833, Spred2, Cct4, Fam161a, Sanbr, Pus10, Pex13, Mir6372, Vrk2, Efemp1, ENSMUSG00000081575, Rtn4, Chac2, Gm12107, Cpeb4, Snrnp25,
Nprl3, Stk10, Efcab9, Lcp2, Mir103-1, Mat2b, Gm12144, Adra1b, Rnf145, ENSMUSG00000086686, Clint1, Gm16034, Cyfip2, Med7, Gm12185, Tgtp1, ENSMUSG00000082116, Zfp62, Mgat1, Or2y14, Or2y13, Rnf130, Tbc1d9b, Gm26542, Grm6,
Zfp354b, Or1ad6, Or1x2, Phykpl, Hnrnpab, Rmnd5b, N4bp3, D930048N14Rik, Jade2, Ppp2ca, ENSMUSG00000093006, Hspa4, Uqcrq, Gm12212, Carinh, Slc22a5, ENSMUSG00000082271, Csf2, Fnip1, ENSMUSG00000082503, Atox1, G3bp1, Gria1, Gm12249, Larp1,
Gemin5, Irgm2, Igtp, 4930438A08Rik, Sh3bp5l, Zfp672, Gm12251, Or2t43, Or2t46, Or2ak6, Or2t45, Rnf187, Zfp867, Med9, Med9os, Gid4, Atpaf2, Llgl1, Tmem11, Epn2, Ulk2, ENSMUSG00000072847, Akap10, ENSMUSG00000083212, Specc1,
ENSMUSG00000080430, 2310065F04Rik, Ntn1, Rnf222, Rpl26, Arhgef15, Slc25a35, 9130213A22Rik, ENSMUSG00000087003, Cyb5d1, Naa38, Wrap53, Trp53, Tnfsf13, Tnfsfm13, Tnfsf12, Polr2a, Slc2a4, Dlg4, Asgr1, Mir195a, Mir497b, Mir497, Pld2, Gm12319,
Mir6925, Zfp3, Rpain, Nup88, Nlrp1b, Gm12326, Wscd1, Gm23226, ENSMUSG00000084599, Tekt1, Ggt6, Ncbp3, Haspin, ENSMUSG00000082405, Aspa, Or1p1c, Rap1gap2, Sgsm2, ENSMUSG00000085765, Wdr81, Mir22hg, Tlcd2, Myo1c, Crk, Glod4,
Mrm3, Timm22, ENSMUSG00000082550, Coro6, Taok1, Gm11190, Bltp2, Pigs, Vtn, ENSMUSG00000080600, Gm44787, Psmd11, Tmem98, Spaca3, 4930507D10Rik, 1700071K01Rik, Ccl2, Lig3, Gm11423, Slfn4, Slfnlnc, ENSMUSG00000083161, ENSMUSG00000064856, Ccl5, ENSMUSG00000084666,
Dhrs11, 4930502E09Rik, Chct1, Appbp2, ENSMUSG00000087779, Tbx4, Brip1, Brip1os, Mir21a, ENSMUSG00000096205, Tspoap1, Or4d2b, Or4d1, Dynll2, Gm15892, Msi2, C030037D09Rik, Coil, Dgke, ENSMUSG00000077706, Kif2b, B230206L02Rik, Abcc3, Rsad1, Acsf2,
Xylt2, Gm11542, ENSMUSG00000081007, Gm22456, Spop, Ttll6, ENSMUSG00000081249, ENSMUSG00000087117, Cdk5rap3, D030028A08Rik, Sp2, Sp6, Scrn2, Kpnb1, Mllt6, ENSMUSG00000098992, Cdk12, Krt26, Gm52966, Krt9, Krt17, Gm20394, P3h4, ENSMUSG00000085604, Rab5c,
Stat5a, Stat3, Mlx, ENSMUSG00000092762, Ezh1, Psme3, ENSMUSG00000076227, ENSMUSG00000082478, Gm11618, Vat1, ENSMUSG00000065820, Dusp3, Cfap97d1, ENSMUSG00000087216, Ppy, Atxn7l3, Gm25337, Gm11627, Adam11, Higd1b, Eftud2, Dnaaf19, Hexim1, Hexim2, Arhgap27,
Cdc27, Myl4, ENSMUSG00000088259, Mrc2, Limd2, ENSMUSG00000075480, Gm23645, Smarcd2, Prr29, ENSMUSG00000093133, Mir3064, Smurf2, ENSMUSG00000099125, Bptf, ENSMUSG00000081103, Pitpnc1, C330019F10Rik, ENSMUSG00000098991, Prkca, Apoh, Axin2, Gm11668, ENSMUSG00000099630, Wipi1, Fam20a,
ENSMUSG00000085324, Sox9, ENSMUSG00000075437, ENSMUSG00000083769, Btf3-ps13, Otop2, Kctd2, Atp5pd, Slc25a19, Grb2, Gm11704, Tmem94, Myo15b, Trim47, Fbf1, Rps11-ps2, Rnf157, Sphk1, Rhbdf2, Prcd, Snhg16, Snord1c, ENSMUSG00000098792, Jmjd6, Mettl23,
Mfsd11, Srsf2, Gm11729, Syngr2, Gm20708, Afmid, Tk1, Cbx4, Card14, Mir1932, Chmp6, Cep131, Reno1, Bahcc1, Mrpl12, ENSMUSG00000084983, Pcyt2, Sirt7, Mir6936, Aspscr1, Fasn, Gm11773, Gm26520, ENSMUSG00000088207, 2900045O20Rik,
Itsn2, Gm3625, Mfsd2b, ENSMUSG00000088209, Gm48633, Apob, Pum2, Laptm4a, Smc6, Gm40271, Mycn, Gm48558, ENSMUSG00000113930, Ntsr2, Gm48538, Kcnf1, Adam17, Gm49586, ENSMUSG00000057160, Gm29968, 4930549C15Rik, Rnf144a, Mir6538, Rsad2, 1700020D12Rik,
Colec11, Gm31333, Gm18024, Dld, Bcap29, Hbp1, Pik3cg, Gm33308, Gm18726, Gm47506, Hdac9, Ahr, Gm48236, Gm19046, Crppa, ENSMUSG00000091007, Agmo, Dgkb, Arl4a, Arl4aos, Gm17024, Gm7008, Mir1938, Gm47375, Gm48522,
ENSMUSG00000088966, 1700031P21Rik, Eapp, ENSMUSG00000096349, Nfkbia, ENSMUSG00000093300, Mbip, ENSMUSG00000066491, Gm46329, ENSMUSG00000112649, ENSMUSG00000097443, ENSMUSG00000084664, Gm7753, Mis18bp1, ENSMUSG00000113233, Mdga2, Dnaaf2, 9330151L19Rik, Nemf, ENSMUSG00000099250, ENSMUSG00000105145, ENSMUSG00000105398, Cdkl1, ENSMUSG00000089153, ENSMUSG00000088686,
Timm9, 2700049A03Rik, 4930404H11Rik, Ppm1a, Six4, Slc38a6, Gm8075, Gm47690, Gm47689, Syne2, Tex21, Mthfd1, Gm47525, ENSMUSG00000112096, Zbtb1, Zbtb25, Plekhg3, Mir5135, Fut8, ENSMUSG00000112150, Pals1, ENSMUSG00000098601, Zfyve26, Gm8275, ENSMUSG00000111933,
Zfp36l1, ENSMUSG00000112545, Actn1, Erh, Slc39a9, Srsf5, ENSMUSG00000112880, Slc10a1, Slc8a3, ENSMUSG00000114150, Riox1, Gm26571, Gm47943, Aldh6a1, Lin52, ENSMUSG00000113681, Tmed10, Gm47819, ENSMUSG00000113940, Gm47901, 4732487G21Rik, Lrrc74a, Gstz1, Pomt2, Ism2,
Nrxn3, Sel1l, Gm47139, Gm26839, Gm47196, Gm40557, Gm48381, Gm48771, Tc2n, Gm20702, Mir1936, Gm18501, Serpina1b, Serpina1d, Serpina1e, Serpina11, Serpina9, Serpina3n, Gm24334, ENSMUSG00000021101, Glrx5, ENSMUSG00000113722, Tcl1b3, Papola, Gm32635,
4930465M20Rik, Bcl11b, Eml1, ENSMUSG00000113396, Slc25a47, Wars1, Wdr25, Dlk1, ENSMUSG00000088294, Mir544, Mirg, ENSMUSG00000099224, ENSMUSG00000106017, Ppp2r5c, Gm19605, Traf3, Tnfaip2, Atp5mj, E330035G20Rik, A730018C14Rik, Cep170b, Mir6941, Brf1, 9230104M06Rik, Tex22,
ENSMUSG00000102832, Gm9136, Ighv5-5, Gm37976, ENSMUSG00000095210, ENSMUSG00000076674, ENSMUSG00000096107, Gm2123, Akr1c6, ENSMUSG00000080562, Klf6, ENSMUSG00000077971, Gm47514, Gm48262, Idi1, Gm48574, Gtpbp4, Dip2c, Gm47411, Gm47405, ENSMUSG00000097009, Gm47021, Actn2, Gm7537, Cdk13,
Epdr1, Zscan12, Zscan26, ENSMUSG00000085331, H4c9, ENSMUSG00000081717, Vmn1r203, Gm23774, Vmn1r215, Vmn1r-ps135, Abt1, ENSMUSG00000113440, H4c4, H2bc6, ENSMUSG00000080741, Slc17a4, Gm11339, Scgn, Gm22013, Gmnn, BC005537, Gpld1, ENSMUSG00000113216, Gm11369, Dusp22,
Gm22330, A530084C06Rik, Bphl, Tubb2a, Fam50b, Gm8231, 1700011B04Rik, Gm48703, Gm48746, ENSMUSG00000114708, Gm47730, Gm49351, ENSMUSG00000114800, Riok1, Cage1, Dsp, ENSMUSG00000103789, Txndc5, ENSMUSG00000114638, Eef1e1, Gm47348, ENSMUSG00000114491, Gm47316, Gm47041, Tfap2a,
ENSMUSG00000114723, Pak1ip1, A730081D07Rik, Smim13, Tmem170b, Gm5082, Gm10790, Hivep1, Edn1, Gm33195, A330076C08Rik, Gm23104, ENSMUSG00000087913, Gm48250, Nhlrc1, Phf2, ENSMUSG00000086889, Omd, ENSMUSG00000091383, ENSMUSG00000106200, Cks2, Gm22806, Thoc3, 4833439L19Rik, Hk3,
Nsd1, Rab24, Mxd3, Lman2, Rgs14, Tifab, ENSMUSG00000110477, Lect2, ENSMUSG00000114604, Ubqln1, Gkap1, Kif27, Ntrk2, Gm34354, Gas1, Gm48488, ENSMUSG00000080666, ENSMUSG00000113257, Gm47585, 1700024I08Rik, Ercc6l2, Rsl1, Zfp455, Zfp457, Zfp429,
Zfp874a, Gm38307, Zfp874b, Mir466f-4, Gm47902, ENSMUSG00000080966, Pdcd6, Zfp72, Zfp825, Gm49763, Erap1, Gm8288, Arrdc3, 9330111N05Rik, Gm4211, Gm49375, Lysmd3, Gm55122, Atg10, Zcchc9, Rasgrf2, Mtx3, Tent2, Gm6109, Jmy,
Dmgdh, Bhmt2, Gm24737, Gm47216, Scamp1, ENSMUSG00000114056, Ap3b1, Gm9776, Gm36991, Gm48133, Hmgcr, 1700029F12Rik, Gfm2, Nsa2, Gm5086, Gm41030, Rps18-ps4, Gm48049, ENSMUSG00000114689, Gm18134, 2310020H05Rik, Gm24471, Mccc2, Naip2, Ocln,
Gm24261, Gm2534, Mast4, Erbin, Gm48211, Gm48457, Gm31452, Rab3c, ENSMUSG00000096842, Gm15324, Gm15326, Gm37427, Ankrd55, Il6st, Gpx8, Arl15, ENSMUSG00000114655, Fst, ENSMUSG00000093072, Itga2, Pelo, Gm18135, Parp8, Gm10732, 4833420G17Rik,
Tmem267, 3110070M22Rik, Gm48265, 1700074H08Rik, Rpp14, ENSMUSG00000089785, ENSMUSG00000097148, Gm48267, Gm5087, Synpr, Thoc7, Top2b, Gm48320, Gm21738, Nid2, D14Ertd670e, Ppp3cb, 1810062O18Rik, Usp54, ENSMUSG00000099966, Mir6946, Zswim8, ENSMUSG00000114728, Vcl, ENSMUSG00000114352,
Zfp503, ENSMUSG00000098542, Rps24, Gm47907, 4930572O13Rik, Gm26660, Gm47920, Mir3075, Asb14, Arhgef3, ENSMUSG00000114349, Tasor, Gm18398, Lrtm1, Il17rb, Chdh, ENSMUSG00000114397, Cacna1d, Nek4, Glt8d1, Spcs1, Pbrm1, Gnl3, Sh3bp5, ENSMUSG00000089241,
ENSMUSG00000057606, Gm49308, Dph3, Oxnad1, Gdf2, Glud1, Shld2, Fam25a, Gm48953, Wapl, ENSMUSG00000115007, ENSMUSG00000065894, Gm20641, ENSMUSG00000098723, Sh2d4b, Ear-ps7, Gm17173, Gm49180, Ero1a, ENSMUSG00000115209, Gm15218, Gm15221, Samd4, Gm10371, Gm49132,
Gm18811, Wdhd1, Socs4, Gm49150, 4930572G02Rik, Gm48950, Gm8417, Parp2, Rpph1, Pip4p1, Gm49342, Pnp, Rnase12, Rnase4, Ang, Ear-ps4, Mettl17, Gm49258, Snord8, Trav10d, Trav11n, Traj5, ENSMUSG00000096030, Prmt5, Cmtm5,
Gm49130, Zfhx2, Thtpa, Gm49020, Rnf31, Psme2, Gm49378, Ltb4r2, Ltb4r1, Nynrin, Rnf17, Xpo4, Micu2, ENSMUSG00000097303, Fgf9, Rcbtb1, Amer2, Spata13, Ebpl, ENSMUSG00000114902, Dleu2, ENSMUSG00000097997, ENSMUSG00000098626, Gm37820, Gata4,
ENSMUSG00000097948, ENSMUSG00000090785, Msra, Gm47202, Kif13b, Hmbox1, Ints9, Fzd3, Clu, Ptk2b, ENSMUSG00000114618, Adra1a, Gnrh1, Dock5, Nkx3-1, Tnfrsf10b, Rhobtb2, Polr3d, Mir320, Lgi3, Npm2, Gm49293, Lpar6, Nudt15, ENSMUSG00000089038,
Esd, Snora31, 1700108F19Rik, Gm6994, Mir759, Gm7004, Gm48941, Gm23324, Gm48989, ENSMUSG00000115052, Gm26006, Klf12, Gm41231, Mir5130, Kctd12, Cln5, Fbxl3, Slain1, ENSMUSG00000093192, Pou4f1, Ndfip2, ENSMUSG00000060143, ENSMUSG00000058953, ENSMUSG00000115689, Gm27198,
ENSMUSG00000077661, Stk24, ENSMUSG00000075465, Ggact, 4930594M22Rik, C6, C9, Lifr, Ranbp3l, Ugt3a2, Brix1, Rad1, Drosha, 6030458C11Rik, Gm8341, Gm49182, ENSMUSG00000115204, Gm49266, Otulin, Trio, Gm49300, Ropn1l, Gm49208, Cmbl, Cct5,
Atpsckmt, Cpq, Mtdh, Rpl30, ENSMUSG00000115685, Gm48961, Polr2k, ENSMUSG00000115715, Pabpc1, Ywhaz, Gm49282, ENSMUSG00000084316, Ubr5, Gm49312, Gm45924, Slc25a32, Dcaf13, ENSMUSG00000115230, Gm26063, Gm2267, Gm26684, Dscc1, ENSMUSG00000047807, Sack1a, Fbxo32,
Gm15943, Gm24041, Mtss1, Sqle, Gm36677, Trib1, Lratd2, ENSMUSG00000097493, Gm24696, Pvt1, Gm17035, Gm49422, Gm49459, Ptp4a3, 4933427E11Rik, Gm28976, Lypd2, ENSMUSG00000101132, Gm37042, Ly6g, Gm28115, Naprt, Eef1d, Tigd5, ENSMUSG00000116120,
ENSMUSG00000115332, ENSMUSG00000088128, Exosc4, Sharpin, Maf1, Scx, Dgat1, Adck5, Gm49413, Cpsf1, Kifc2, Zfp7, Gm49527, ENSMUSG00000116413, Apol7a, Apol10c-ps, Apol8, Ift27, Gm49694, Csf2rb2, Tmprss6, Il2rb, Gm36738, Gm7318, Cdc42ep1,
H1f0, Gm49544, Gcat, ENSMUSG00000116287, Gm49471, ENSMUSG00000092494, Maff, Tmem184b, ENSMUSG00000106626, Sun2, Gm16576, Cbx7, Pdgfb, Rpl3, ENSMUSG00000105167, Syngr1, Tab1, Mief1, Atf4, A430088P11Rik, Adsl, Sgsm3, 8430426J06Rik, ENSMUSG00000091492, Zc3h7b,
Tef, Gm17597, Aco2, Phf5a, Mei1, Gm49502, Shisa8, Naga, Ndufa6, Cyp2d22, Cyp2d11, ENSMUSG00000098677, Cyp2d10, ENSMUSG00000098722, Gm49421, Cyp2d9, ENSMUSG00000099086, ENSMUSG00000098636, Cyp2d34-ps, ENSMUSG00000098867, ENSMUSG00000118516, Poldip3, Rnu12, Cyb5r3, Bik,
Pnpla3, Mir6392, ENSMUSG00000116409, Nup50, Ribc2, Gm23517, Gm49539, Ttc38, Gtse1, ENSMUSG00000089680, Gm22818, Gm49464, Brd1, ENSMUSG00000093394, Mov10l1, Trabd, 1810021B22Rik, Cpt1b, Gm36480, Kif21a, Abcd2, ENSMUSG00000086160, Smgc, Cntn1, Adamts20,
Pus7l, Irak4, ENSMUSG00000115699, Arid2, Slc38a2, Gm38144, Slc38a4, Pced1b, Amigo2, Or5bs2, Or11m3, Adcy6, Ddx23, Rnd1, Lmbr1l, Tuba1c, Tmbim6, Cox14, Gm18890, ENSMUSG00000077443, Larp4, ENSMUSG00000100084, Dip2b, Gm5475, Csrnp2,
Mir6961, Cela1, Soat2, Zfp740, Sp7, Pcbp2, Tarbp2, Gm4544, ENSMUSG00000102297, Gm10830, ENSMUSG00000101356, Cbx5, ENSMUSG00000005983, Ift38, ENSMUSG00000103481, Gm5766, ENSMUSG00000084304, Ubn1, AU021092, ENSMUSG00000096398, Gm49533, Hapstr1, ENSMUSG00000087384, Socs1, Litaf,
ENSMUSG00000115992, ENSMUSG00000115911, Zc3h7a, Cpped1, ENSMUSG00000091416, ENSMUSG00000116520, Mrtfb, A930007A09Rik, Nde1, Gm49528, Snai2, Gm7748, Mzt2, Yars2, Mapk1, ENSMUSG00000084792, Serpind1, Snap29, Pi4ka, Crkl, Smpd4, Prodh, Gm25777, Mir185, Tango2,
ENSMUSG00000089044, ENSMUSG00000087556, Gp1bb, Cdc45, Ufd1, ENSMUSG00000106567, Gm25762, Or2l5, Gm16618, Ap2m1, Abcf3, Gm15760, Clcn2, Polr2h, Thpo, 2510009E07Rik, Tra2b, Dnajb11, Tbccd1, Ahsg, Kng1, St6gal1, Gm31583, Gm41434, Gm20040,
ENSMUSG00000097621, Xxylt1, Acap2, Gm26419, Pak2, Gm15729, Nrros, Dynlt2b, ENSMUSG00000116714, Gm26769, Itgb5, Parp9, Dtx3l, Mix23, Gm10092, Rabl3, Gtf2e1, Arhgap31, Lsamp, Zbtb20, Gm49735, Drd3, Gramd1c, ENSMUSG00000116911, Gm49585,
Retnlb, Cip2a, Dzip3, ENSMUSG00000087066, Ccdc54, Gm49639, Nfkbiz, Senp7, Tomm70a, Or5ac20, Riox2, Gm17054, Nsun3, Pros1, Zfp654, ENSMUSG00000088181, Gbe1, Samsn1, Gm7501, Mir99ahg, Gm11146, Gm49604, Jam2, Gm49572, Gm32624,
Gm25715, Ltn1, ENSMUSG00000116885, Sod1, Eva1c, Paxbp1, 4931406G06Rik, Gm37016, Olig1, Ifnar1, Dnajc28, Son, Itsn1, Cryzl1, Gm49716, Rcan1, ENSMUSG00000097139, Runx1, Mir802, Hlcs, Vps26c, 1600002D24Rik, Fam3b, Mx2, Tmprss2,
Gm41517, ENSMUSG00000095747, Snx9, Tagap, Ccr6, Sft2d1, 4930506C21Rik, Gm49987, T2, Pde10a, ENSMUSG00000117227, Qki, Gm37402, Plg, Airn, Gm49959, Mas1, Gm49926, Gm26130, Acat3, Smok2b, ENSMUSG00000093998, Gpr31c, Dll1, Pdcd2,
Rgmb, Riok2, Gm53028, Vmn1r224, Zfp160, Gm5092, Zfp820, Zfp213, Cldn6, Gm50071, Pdpk1, Tedc2, E4f1, Traf7, Snord60, Rab26os, Rps2, Snora64, Snora78, ENSMUSG00000090101, Hagh, Fahd1, Clcn7, Unkl, Gm50025,
Gng13, Haghl, Ccdc78, Wdr90, ENSMUSG00000057580, Gm16580, Neurl1b, Atp6v0e, ENSMUSG00000098586, Phf1, Mir7677, Uqcc2, Gm50316, 9630028I04Rik, Gm49790, Gm49773, Nudt3, Ilrun, Snrpc, ENSMUSG00000085846, Anks1, ENSMUSG00000002250, Fance, ENSMUSG00000088022, ENSMUSG00000117084,
Armc12, Gm41506, Mapk14, ENSMUSG00000087693, Trp53cor1, Cdkn1a, ENSMUSG00000117050, Gm36199, Pim1, Gm50017, Btbd9, Gm50240, Gm50245, Gm50248, ENSMUSG00000092731, Rsph1, ENSMUSG00000118295, Pde9a, Pdxk-ps, Notch3, Gm50127, ENSMUSG00000116414, Brd4, Gm26549, Akap8,
Zfp871, ENSMUSG00000091968, Gm50050, Cyp4f14, Or10h5, Hnrnpm, Marchf2, ENSMUSG00000092602, ENSMUSG00000092512, Agpat1, C4b, Cfb, Msh5, ENSMUSG00000096022, Ly6g5c, Prrc2a, Gm17705, Ltb, Mir6973a, Ddx39b, H2-Q10, Gm52987, Abcf1, Gm20392, H2-M9,
Rnf39, Polr1h, Or10al7, Cenpq, Mmut, Ptchd4, Cd2ap, Ankrd66, Cdc5l, B230354K17Rik, Gm9104, Drc5, Hsp90ab1, Gm49805, ENSMUSG00000117109, Ttbk1, Mir6976, Pex39, Ubr2, AI661453, Cimip3, Taf8, Gm20517, Bysl, Med20,
Gm20596, Lrfn2, Plcl2, Tbc1d5, Gm20098, Kat2b, Sult1c2, Gm5684, Mpnd, Dpp9, Ticam1, Plin3, Micos13, Lonp1, Khsrp, Slc25a23, Dreh, Ppp4r1, Twsg1, Ankrd12, Gm49927, Ndufv2, Washc1, Gm49943, Ptprm,
Gm9320, Lpin2, Ndc80, Mettl4-ps1, Spdyaos, ENSMUSG00000095729, Xdh, Gm31328, Slc30a6, Nlrc4, Yipf4, Gm31645, Gm31818, Gm31759, Gm26124, Gm50028, Gm50029, ENSMUSG00000117180, Eif2ak2, Hnrnpll, Galm, Gemin6, Sos1, ENSMUSG00000117375, Ppm1b,
ENSMUSG00000117344, Gm30117, Prkce, ENSMUSG00000087710, Pigf, Cript, Ttc7, 4833418N02Rik, Msh2, Foxn2, Gm38109, ENSMUSG00000073367, Rpl27-ps3, Mpp7, Wac, ENSMUSG00000117505, ENSMUSG00000092097, Gm7523, Mib1, Rmc1, Aqp4, Cdh2, ENSMUSG00000117378, Dsg4, Ttr,
Gm16090, Asxl3, Zfp35, Ino80c, ENSMUSG00000095437, Mocos, Fhod3, ENSMUSG00000054745, Celf4, Sft2d3, Gm5969, Gypc, Camk4, ENSMUSG00000097710, Epb41l4a, Reep5, Etf1, Hspa9, ENSMUSG00000118380, ENSMUSG00000117727, ENSMUSG00000091842, Ube2d2a, Gm50371, Cystm1, Hbegf,
Tmco6, Hars1, Hars2, Pcdhga9, Pcdhgc3, Dele1, 1700086O06Rik, ENSMUSG00000118193, Gm8302, Nr3c1, ENSMUSG00000117847, Tcerg1, Dpysl3, Kcnn2, Gm4840, Tmed7, Eif1a, ENSMUSG00000117780, Ap3s1, Atg12, Dmxl1, Prdm6, Cep120, 9330117O12Rik, ENSMUSG00000117688,
ENSMUSG00000117802, ENSMUSG00000105951, Iigp1c, Ndst1, Rps14, Csf1r, Gm26403, ENSMUSG00000093026, Mir378a, Arhgef37, Csnk1a1, Txnl1, Wdr7, Mir122, Gm50228, Malt1, Gm50247, Gm50462, Oacyl, Sec11c, Gm36092, Seh1l, Gm26910, Cep192, 4930549G23Rik,
Ldlrad4, ENSMUSG00000117891, Ccdc68, Dcc, Gm8986, Lipg, Pias2, ENSMUSG00000073532, Slc66a2, Ctdp1, Gm50209, ENSMUSG00000117717, Gm30288, Gm50291, ENSMUSG00000117888, Mir5112, Zfp516, ENSMUSG00000088143, Gm31265, Gm50415, ENSMUSG00000118200, Ptgr3, Cyb5a, Gm50369, Gm6173,
Tmx3, Mrpl21, Ighmbp2, Gm50375, Gm50383, Ndufv1, Gstp3, Tmem134, Aip, Gm50152, Kdm2a, Rhod, A930001C03Rik, Rce1, Mir6986, Gm21844, Ccs, Ccdc87, Dpp3, Gm54420, Gm50189, ENSMUSG00000118263, Gm50208, Eif1ad, Banf1,
Sart1, ENSMUSG00000117959, Rela, ENSMUSG00000098462, Gm37376, Neat1, Slc25a45, Dpf2, Gm42067, Gm10814, Syvn1, Mrpl49, Znhit2, Atg2a, Sf1, ENSMUSG00000079467, Prdx5, Trmt112, Esrra, Ppp1r14b, Stip1, Otub1, Cox8a, Gm50232, Slc22a27,
Slc22a8, Chrm1, 9830166K06Rik, Tmem179b, Gm50131, Polr2g, Hnrnpul2, Ttc9c, Ubxn1, Ints5, B3gat3, Eef1g, Ahnak, Fth1, Fads2, Fads1, Myrf, Syt7, Tmem216, A430093F15Rik, Prpf19, ENSMUSG00000101264, Ms4a13, 4930526L06Rik, Ms4a7,
Gm8369, Ms4a3, Patl1, Gm45116, Or4d10b, Or4d10, Glyat, Or5b98, Or5b114, ENSMUSG00000117699, Gcnt1, Gm22880, ENSMUSG00000080783, Nmrk1, Carnmt1, ENSMUSG00000053279, C730002L08Rik, Gm50243, Gda, Cemip2, Klf9, Smc5, Tjp2, Pabir1, Zng1,
Gm50114, Pum3, Rfx3, Ak3, Cd274, Ermp1, Asah2, ENSMUSG00000118168, Papss2, Lipa, Mir1950, Gm50140, ENSMUSG00000117990, Gm47773, Marchf5, Cpeb3, Ide, Slc35g1, Plce1, Hells, Cyp2c52-ps, Cyp2c29, Cyp2c72-ps, Cyp2c69, Cyp2c54,
Entpd1, ENSMUSG00000097740, Frat1, Mms19, Avpi1, ENSMUSG00000117728, Pyroxd2, Dnmbp, Cyp2c23, Wnt8b, Mrpl43, Twnk, Lzts2, Tlx1, Lbx1, Btrc, ENSMUSG00000114673, Armh3, 4930505N22Rik, Pprc1, Nolc1, Gbf1, Fbxl15, Mir146b, Trim8,
ENSMUSG00000118040, Cyp17a1, Sfr1, Gsto1, Sorcs1, Xpnpep1, Add3, 1700001K23Rik, Mxi1, Gm50393, Dusp5, Gm50394, Smc3, Gm50402, Gm50187, Gpam, Mir6715, Gm31912, Gm22271, Gm50270, Trub1, Mir5623, Gfra1, Slc18a2, Cacul1,
Nanos1, Eif3a, Zfp950, Nmt2, Dclre1c, Gm13191, Phyh, Gm37340, Gm13219, ENSMUSG00000075534, Taf3, Gm23608, Gm13261, Gm13293, 8030442B05Rik, Gm13270, Gm38105, Arl5b, Nsun6, ENSMUSG00000086882, Otud1, Gm24670, Etl4, Gm13337, Hnmt,
Ehmt1, Arrdc1, ENSMUSG00000093190, Dph7, Dpp7, Tmem141, Ubac1, Lhx3, Gpsm1, Pmpca, Entr1, Surf4, Stkld1, Adamtsl2, F730016J06Rik, Rpsa-ps9, Gm13381, Gtf3c5, Gm22675, Gm13393, Med27, Slc27a4, Kyat1, Phyhd1, Miga2,
Crat, Ptpa, Ptges, Tor1a, BC005624, Usp20, Fubp3, Abl1, Gm13427, ENSMUSG00000090157, Prrc2b, ENSMUSG00000094251, Ciz1, Lcn2, Slc25a25, Ak1, Fpgs, ENSMUSG00000085742, ENSMUSG00000083503, Hspa5, Traf1, Gltd3, Gm35202, Mrrf, Rbm18,
ENSMUSG00000087187, Gm43621, Or1j4, Rabgap1, ENSMUSG00000108210, Psmb7, Wdr38, ENSMUSG00000085755, Gm13511, Kynu, Qtman, Zeb2, Zeb2os, ENSMUSG00000098566, Acvr2a, Mmadhc, Gm13483, Gm23505, Nmi, Rif1, Nr4a2, ENSMUSG00000084938, 4930555B11Rik, Gpd2, Gm13559,
Pkp4, Ccdc148, 5330411J11Rik, ENSMUSG00000081157, Wdsub1, ENSMUSG00000087181, ENSMUSG00000083195, Itgb6, Gm13582, Dpp4, Grb14, Cobll1, ENSMUSG00000086881, Ttc21b, Gm37159, Abcb11, Ppig, Phospho2, Cfap210, Erich2, Erich2os, Gm37026, Gorasp2, Gm26558, Tlk1,
Dcaf17, Mettl8, ENSMUSG00000088066, Dlx1as, Gm13647, ENSMUSG00000085439, Cdca7, Eif1-ps3, Sp3os, Gm13640, Gm28309, Hoxd3, ENSMUSG00000052371, ENSMUSG00000084574, Gm13727, Cwc22, Pde1a, Nckap1, Nup35, ENSMUSG00000088194, Gm13686, ENSMUSG00000081980, Tfpi, Btbd18, Timm10,
ENSMUSG00000092843, Fads2b, Or8u10, Or8j3c, Or8k27, Or8k32, Or9m1b, Or4p19, Or4p8, Or4a47, ENSMUSG00000111071, Nr1h3, Ddb2, Arfgap2, F2, Gm13771, Arhgap1, Ambra1, Cry2, Prdm11, Cd82, ENSMUSG00000081757, Gm10800, ENSMUSG00000084209, Prr5l,
Slc1a2, Cat, ENSMUSG00000083495, ENSMUSG00000078091, Cd59a, Cstf3, Depdc7, Qser1, Ccdc73, Eif3m, Gm11060, Paupar, Elp4, Immp1l, Dnajc24, ENSMUSG00000074981, Mettl15, Lgr4, ENSMUSG00000064779, Bbox1, Gm44713, Emc4, Katnbl1, ENSMUSG00000105821, Aqr,
Zfp770, Meis2, ENSMUSG00000103562, Gm25189, Fsip1, Bmf, Ccdc32, Gchfr, Nusap1, Oip5, Itpka, Ltk, Sord, Cops2, Fam227b, Gabpb1, ENSMUSG00000098024, Usp8, Trpm7, Itpripl1, Snrnp200, 1810024B03Rik, Dusp2, Adra2b, Fahd2a,
Zfp661, Mertk, ENSMUSG00000092719, Zc3h8, Polr1b, ENSMUSG00000103532, Il1b, Sirpa, Tmc2, Ptpra, Adam33, ENSMUSG00000081652, 5330413P13Rik, Prokr2, AU019990, Gm14094, Bmp2, Hao1, Gm14067, Gm14070, Rps19-ps7, Dstn, Gm26165, Gm11688, Kat14,
Pet117, Zfp133-ps, Gm11759, Ralgapa2, Pax1, Nxt1, Cstl1, Cst11, Cst3, Zfp1001, Zfp442, Gins1, Ninl, Fkbp1a, ENSMUSG00000087433, Psmf1, Gm14153, Tcf15, Gm14158, 1700030C14Rik, Pdrg1, Tm9sf4, Pofut1, Commd7, Bpifb3,
Bpifb1, Bpifb5, Cbfa2t2, Pxmp4, Chmp4b, Eif2s2, Gm20637, Ergic3, 6430550D23Rik, ENSMUSG00000076231, ENSMUSG00000081751, Dlgap4, 4930405A21Rik, 2010009K17Rik, Gm20412, 9130015L21Rik, Gm14221, L3mbtl1, Sgk2, Gm11454, Tox2, Fitm2, ENSMUSG00000053353, Hnf4aos, Sys1,
Gm14302, Gm20458, Dbndd2, Wfdc16, Wfdc3, Zfp335, Zfp335os, Ncoa5, Gm14437, Zmynd8, ENSMUSG00000085274, Gm11465, ENSMUSG00000085618, Gm11467, Gm14267, Prex1, Stau1, Ddx27, ENSMUSG00000083436, Ptgis, Cebpb, A530013C23Rik, Gm14321, ENSMUSG00000085411, Pard6b,
Gm14258, 4930529I22Rik, Tshz2, Zfp217, Aurka, Cstf1, Pck1, ENSMUSG00000086114, Rab22a, Ppp4r1l-ps, Gnas, Tubb1, Taf4, 4921531C22Rik, Psma7, Ss18l1, Mtg2, Adrm1, Lama5, ENSMUSG00000064422, Helz2, ENSMUSG00000084033, Mir7006, 2700069I18Rik, 4930539M17Rik,
Fabp5, Gm37421, Chmp4c, Ca3, Ca2, Ythdf3, Gm24963, Cyp7b1, Gm30667, Dnajc5b, Cp, Naaladl2, Nlgn1, Spata16, Tnik, 1700112D23Rik, Prkci, Gm37123, Kcnmb3, Gm37592, Pex5l, ENSMUSG00000106584, Gm43667, Dnajc19, ENSMUSG00000084530

Transcription factor: Bcl6 (B cell leukemia/lymphoma 6)
